Organism: Mus musculus
Source: Enrichr library MGI Mammalian Phenotype Level 4 2024
Set type: genes associated with a phenotype
Resource: http://www.informatics.jax.org/

Genes (13):
- Bard1 (BRCA1 associated RING domain 1)
- Brip1 (BRCA1 interacting protein C-terminal helicase 1)
- Donson (downstream neighbor of SON)
- Ercc6l (excision repair cross-complementing rodent repair deficiency complementation group 6 like)
- Lig1 (ligase I, DNA, ATP-dependent)
- Lmna (lamin A)
- Mcm8 (minichromosome maintenance 8 homologous recombination repair factor)
- Mcm9 (minichromosome maintenance 9 homologous recombination repair factor)
- Atr (ataxia telangiectasia and Rad3 related)
- Ncoa4 (nuclear receptor coactivator 4)
- Pole4 (polymerase (DNA-directed), epsilon 4 (p12 subunit))
- Sdccag8 (serologically defined colon cancer antigen 8)
- Sirt1 (sirtuin 1)

Set: Abnormal DNA Replication MP:0008057
